Organism: Caenorhabditis elegans
Source: WormBase phenotype annotations
Further genes annotated only to more specific terms: 360

Genes whose perturbation gives this phenotype (2):
- dpy-27 (Chromosome condensation protein dpy-27): (RNAi) WBPaper00046132
- sdc-2 (Sex determination and dosage compensation protein sdc-2): (RNAi) WBPaper00046132

Phenotype: cell component localization variant
Any variation in the subcellular localization of the basic structural and functional components of cells compared to control. Includes the nucleus, endoplasmic reticulum, Golgi apparatus, mitochondria, endosomes, lysosomes, and peroxisomes as well as other vesicles and organelles.
Identifier: WBPhenotype:0002098
Parent terms: is a cell morphology variant
Child terms with annotated genes: mitochondria spacing variant (135); lysosome-related organelle localization variant (13); endosome localization variant (217); endoplasmic reticulum localization variant (5); golgi apparatus localization variant (7); lysosome localization variant (1); mitochondria localization variant (5); ribosome localization variant (2)
